Organism: Caenorhabditis elegans
Source: Alliance of Genome Resources disease annotations
Evidence codes: IEA electronic annotation

Associated genes (1):
- Y47D3A.14 (CMP/dCMP-type deaminase domain-containing protein): implicated via orthology, IEA based on ADAT3 (Hsa)

Disease: neurodevelopmental disorder with brain abnormalities, poor growth, and dysmorphic facies
An autosomal recessive intellectual developmental disorder that is characterized by global developmental delay with delayed walking, impaired intellectual development, and speech delay apparent from infancy or early childhood and that has material basis in homozygous mutation in the ADAT3 gene on chromosome 19p13.
Identifier: DOID:0081099
Synonyms: ADAT3-RELATED CONDITION; INTELLECTUAL DISABILITY-STRABISMUS SYNDROME; Mental Retardation, Autosomal Recessive 36; MRT36
Parent terms: is a autosomal recessive intellectual developmental disorder
